3-dehydroquinate dehydratase activity
Schizosaccharomyces pombe, Gene Ontology annotations

Catalysis of the reaction: 3-dehydroquinate = 3-dehydroshikimate + H2O.

Identifier: GO:0003855
Parent terms: is a hydro-lyase activity
Aspect: molecular function
Evidence codes: IEA electronic annotation; ISO sequence orthology

Genes annotated directly (1):
- aro1 (multifunctional aromatic polypeptide Aro1): enables, IEA; ISO
